Disease: normal pressure hydrocephalus 1
Species: Rattus norvegicus
Database: Rat Genome Database disease ontology annotations
Description: A normal pressure hydrocephalus that has material basis in heterozygous mutation in the CFAP43 gene on chromosome 10q25.
Identifier: DOID:0070687
Synonyms: HYDNP1
Parent terms: is a autosomal dominant disease; is a normal pressure hydrocephalus
Evidence codes: ISO sequence orthology

Genes annotated directly (1):
- Cfap43 (cilia and flagella associated protein 43): ISO from OMIM; ISO from ClinVar PMID:25741868
